Organism: Mus musculus
Source: miEAA, miRTarBase mature

microRNAs (2):
- mmu-miR-335-3p
- mmu-miR-541-5p

microRNA set: Flrt2
